social behavior
Caenorhabditis elegans, Gene Ontology annotations

Behavior directed towards society, or taking place between members of the same species. Occurs predominantly, or only, in individuals that are part of a group.

Identifier: GO:0035176
Synonyms: social behaviour
Parent terms: is a behavior; is a biological process involved in intraspecies interaction between organisms
Aspect: biological process
Evidence codes: IMP mutant phenotype

Genes annotated directly (3):
- npr-1 (Neuropeptide receptor npr-1): involved in, IMP PMID:9741632
- daf-14 (Smad-related protein daf-14): involved in, IMP PMID:10625546
- aha-1 (Aryl hydrocarbon receptor nuclear translocator homolog): involved in, IMP PMID:16919260
